# sensory organ morphogenesis (GO:0090596)

Organism: Danio rerio
Source: FishEnrichr library GO Biological Process 2018
Set type: genes annotated to a Gene Ontology biological process

Genes (13):
- dharma (dharma)
- fgfrl1a (fibroblast growth factor receptor like 1a)
- veph1 (ventricular zone expressed PH domain-containing 1)
- gsdmeb (gasdermin Eb)
- tbx1 (T-box transcription factor 1)
- nsfa (N-ethylmaleimide-sensitive factor a)
- kif22 (kinesin family member 22)
- eya1 (EYA transcriptional coactivator and phosphatase 1)
- ubr3 (ubiquitin protein ligase E3 component n-recognin 3)
- lamb1a (laminin subunit beta 1a)
- sharpin (SHANK-associated RH domain interacting protein)
- rab11fip4a (RAB11 family interacting protein 4 (class II) a)
- sox2 (SRY-box transcription factor 2)
